decreased susceptibility to neuronal excitotoxicity
Rattus norvegicus, Rat Genome Database, Mammalian Phenotype annotations

less than normal amount of neuronal cell death following exposure to a neurotoxic compound, such as kainate-induced neuronal cell death mediated via a glutamate excitotoxic process

Identifier: MP:0008236
Synonyms: decreased susceptibility to neurotoxicity-induced cell death; increased resistance to neuronal excitotoxicity; reduced susceptibility to neuronal excitotoxicity
Parent terms: is a decreased neuron apoptosis; is a decreased physiological sensitivity to xenobiotic

Genes whose perturbation gives this phenotype (1):
- Snca (synuclein alpha): PMID:16837598
